# cell chemotaxis (GO:0060326)

Organism: Homo sapiens
Source: miEAA, GO Annotations indirect mature

microRNAs (521):
hsa-miR-23c, hsa-miR-130a-3p, hsa-miR-548o-3p, hsa-miR-524-5p, hsa-miR-27b-3p, hsa-miR-548t-5p, hsa-miR-203a-3p, hsa-miR-135b-5p, hsa-miR-500b-3p, hsa-miR-6836-5p, hsa-miR-582-5p, hsa-miR-3915, hsa-miR-511-3p, hsa-miR-2681-3p, hsa-miR-4766-5p, hsa-miR-302f, hsa-miR-1182, hsa-miR-1323, hsa-miR-6875-3p, hsa-miR-588, hsa-miR-657, hsa-miR-671-3p, hsa-miR-4796-5p, hsa-miR-1289, hsa-miR-6722-3p,
hsa-miR-4793-3p, hsa-miR-7106-5p, hsa-miR-1307-3p, hsa-miR-6511b-5p, hsa-miR-6088, hsa-miR-3622a-5p, hsa-miR-29a-3p, hsa-miR-4632-5p, hsa-miR-8079, hsa-miR-7853-5p, hsa-miR-3978, hsa-miR-4308, hsa-let-7i-5p, hsa-miR-6791-5p, hsa-miR-374c-3p, hsa-miR-15b-5p, hsa-miR-137-3p, hsa-miR-564, hsa-miR-627-3p, hsa-miR-5582-5p, hsa-miR-491-5p, hsa-miR-6811-5p, hsa-miR-329-3p, hsa-miR-888-3p, hsa-miR-6745,
hsa-miR-4728-5p, hsa-miR-4526, hsa-miR-8077, hsa-miR-526b-3p, hsa-miR-3613-3p, hsa-miR-520d-5p, hsa-miR-1200, hsa-miR-6072, hsa-miR-6826-5p, hsa-miR-7843-3p, hsa-miR-199a-3p, hsa-miR-4325, hsa-miR-6880-5p, hsa-miR-644a, hsa-miR-4294, hsa-miR-630, hsa-miR-29b-3p, hsa-miR-548aj-3p, hsa-miR-519c-3p, hsa-miR-3622b-5p, hsa-miR-106a-5p, hsa-miR-146b-3p, hsa-miR-224-5p, hsa-miR-184, hsa-miR-6077,
hsa-miR-6845-5p, hsa-miR-548ah-3p, hsa-miR-580-5p, hsa-miR-302b-5p, hsa-miR-3689b-3p, hsa-miR-3666, hsa-miR-126-5p, hsa-miR-3660, hsa-miR-615-3p, hsa-miR-218-5p, hsa-miR-1286, hsa-miR-4659a-3p, hsa-miR-483-5p, hsa-miR-30d-3p, hsa-miR-664b-3p, hsa-miR-5692a, hsa-miR-6851-5p, hsa-miR-4315, hsa-miR-548aw, hsa-miR-4328, hsa-miR-429, hsa-miR-519b-3p, hsa-miR-3622a-3p, hsa-miR-6514-3p, hsa-miR-21-5p,
hsa-miR-8055, hsa-miR-3123, hsa-miR-135a-5p, hsa-miR-6794-5p, hsa-miR-6754-3p, hsa-miR-6869-5p, hsa-miR-3133, hsa-miR-183-3p, hsa-miR-100-3p, hsa-miR-381-3p, hsa-miR-216a-5p, hsa-miR-298, hsa-miR-215-5p, hsa-miR-30e-3p, hsa-miR-940, hsa-miR-1228-3p, hsa-miR-544a, hsa-miR-130b-3p, hsa-miR-660-3p, hsa-miR-3192-3p, hsa-miR-6081, hsa-miR-4292, hsa-miR-6857-5p, hsa-miR-455-3p, hsa-miR-4768-5p,
hsa-miR-3928-5p, hsa-miR-1277-5p, hsa-miR-6762-5p, hsa-miR-190a-3p, hsa-miR-6891-3p, hsa-miR-3928-3p, hsa-miR-3689c, hsa-miR-3124-3p, hsa-miR-1468-3p, hsa-miR-744-5p, hsa-miR-603, hsa-miR-6780a-5p, hsa-miR-4716-3p, hsa-miR-3622b-3p, hsa-miR-6736-5p, hsa-miR-3609, hsa-miR-1185-5p, hsa-miR-3927-3p, hsa-miR-4298, hsa-miR-4500, hsa-miR-6132, hsa-miR-23b-3p, hsa-miR-3202, hsa-miR-4448, hsa-miR-4451,
hsa-miR-330-5p, hsa-miR-203a-5p, hsa-miR-141-3p, hsa-miR-1227-5p, hsa-miR-186-3p, hsa-miR-200b-3p, hsa-miR-181a-5p, hsa-miR-4309, hsa-miR-34c-5p, hsa-miR-4712-3p, hsa-miR-181d-5p, hsa-miR-34b-5p, hsa-miR-548ah-5p, hsa-miR-128-2-5p, hsa-miR-4701-3p, hsa-miR-139-5p, hsa-miR-6730-5p, hsa-miR-106b-5p, hsa-miR-517-5p, hsa-miR-130a-5p, hsa-miR-335-5p, hsa-miR-4797-5p, hsa-miR-3916, hsa-miR-6783-5p, hsa-miR-6799-5p,
hsa-miR-7843-5p, hsa-miR-4714-3p, hsa-miR-410-3p, hsa-let-7g-3p, hsa-miR-149-5p, hsa-miR-1825, hsa-miR-23a-3p, hsa-miR-338-5p, hsa-miR-302c-5p, hsa-miR-3911, hsa-miR-3135b, hsa-miR-302d-5p, hsa-miR-6845-3p, hsa-miR-4684-5p, hsa-miR-7-5p, hsa-miR-4762-3p, hsa-miR-6779-5p, hsa-miR-504-3p, hsa-miR-1302, hsa-miR-6772-3p, hsa-miR-20b-5p, hsa-let-7a-2-3p, hsa-miR-150-5p, hsa-miR-4761-3p, hsa-miR-4789-5p,
hsa-miR-4638-5p, hsa-miR-3160-3p, hsa-miR-139-3p, hsa-miR-124-3p, hsa-miR-520d-3p, hsa-miR-181c-5p, hsa-miR-125a-3p, hsa-miR-548az-5p, hsa-miR-4709-3p, hsa-miR-4487, hsa-miR-3690, hsa-miR-6079, hsa-miR-6758-5p, hsa-miR-3148, hsa-miR-5195-3p, hsa-miR-9500, hsa-let-7a-5p, hsa-miR-20a-5p, hsa-miR-8485, hsa-miR-4270, hsa-miR-1255a, hsa-miR-6885-3p, hsa-miR-1305, hsa-miR-3179, hsa-miR-122-5p,
hsa-miR-3119, hsa-miR-145-5p, hsa-miR-5196-5p, hsa-miR-4668-3p, hsa-miR-146b-5p, hsa-miR-374a-5p, hsa-miR-548t-3p, hsa-miR-4724-5p, hsa-miR-628-5p, hsa-miR-4254, hsa-miR-6808-5p, hsa-miR-6890-3p, hsa-let-7b-5p, hsa-miR-6831-5p, hsa-let-7a-3p, hsa-miR-6721-5p, hsa-miR-513b-5p, hsa-miR-6832-5p, hsa-miR-548aa, hsa-miR-30b-5p, hsa-miR-4295, hsa-miR-548c-3p, hsa-miR-4790-5p, hsa-miR-3919, hsa-miR-1255b-5p,
hsa-miR-4704-3p, hsa-miR-4774-5p, hsa-miR-1-5p, hsa-miR-147a, hsa-miR-153-5p, hsa-miR-5580-3p, hsa-miR-527, hsa-miR-224-3p, hsa-miR-5197-5p, hsa-miR-345-5p, hsa-miR-26b-5p, hsa-miR-3187-3p, hsa-miR-526b-5p, hsa-miR-4725-3p, hsa-miR-4539, hsa-miR-5692c, hsa-miR-4458, hsa-miR-3941, hsa-miR-4772-3p, hsa-miR-126-3p, hsa-miR-1237-3p, hsa-miR-6735-5p, hsa-miR-4778-3p, hsa-miR-1248, hsa-miR-6833-3p,
hsa-miR-4441, hsa-miR-605-3p, hsa-miR-6778-5p, hsa-miR-548p, hsa-miR-4796-3p, hsa-miR-1-3p, hsa-miR-106a-3p, hsa-miR-548n, hsa-miR-6856-3p, hsa-miR-4710, hsa-miR-7847-3p, hsa-miR-30a-3p, hsa-miR-339-5p, hsa-miR-544b, hsa-miR-221-3p, hsa-miR-4324, hsa-miR-6738-5p, hsa-miR-26a-5p, hsa-miR-6879-5p, hsa-miR-625-5p, hsa-miR-6785-5p, hsa-miR-3185, hsa-miR-193b-3p, hsa-miR-5684, hsa-miR-5692b,
hsa-miR-216b-5p, hsa-miR-3191-5p, hsa-miR-4504, hsa-miR-6728-3p, hsa-miR-5681a, hsa-miR-2682-5p, hsa-let-7f-5p, hsa-miR-1827, hsa-miR-449c-5p, hsa-miR-1226-3p, hsa-miR-146a-5p, hsa-miR-4645-3p, hsa-miR-452-5p, hsa-miR-496, hsa-miR-486-3p, hsa-miR-548l, hsa-miR-7515, hsa-miR-8082, hsa-miR-3652, hsa-miR-4747-5p, hsa-miR-199b-5p, hsa-miR-6754-5p, hsa-miR-1910-3p, hsa-miR-4749-3p, hsa-miR-2276-3p,
hsa-miR-548j-3p, hsa-miR-134-5p, hsa-miR-6124, hsa-miR-3605-5p, hsa-miR-4719, hsa-miR-484, hsa-miR-140-5p, hsa-miR-4668-5p, hsa-miR-4490, hsa-miR-412-3p, hsa-miR-128-1-5p, hsa-miR-4659b-3p, hsa-miR-6893-5p, hsa-miR-181b-5p, hsa-miR-16-5p, hsa-miR-193a-3p, hsa-miR-5011-5p, hsa-miR-548ae-3p, hsa-miR-200a-3p, hsa-miR-4268, hsa-miR-488-3p, hsa-miR-3689d, hsa-miR-3180-5p, hsa-miR-548am-3p, hsa-miR-1233-5p,
hsa-miR-518a-5p, hsa-miR-128-3p, hsa-miR-1262, hsa-miR-548s, hsa-miR-125b-5p, hsa-miR-1914-3p, hsa-miR-194-3p, hsa-miR-148b-3p, hsa-miR-194-5p, hsa-miR-549a-3p, hsa-miR-6757-5p, hsa-let-7f-1-3p, hsa-miR-30b-3p, hsa-miR-6765-3p, hsa-miR-522-3p, hsa-let-7g-5p, hsa-miR-200c-3p, hsa-miR-6806-3p, hsa-miR-6883-5p, hsa-miR-4701-5p, hsa-miR-155-5p, hsa-miR-149-3p, hsa-miR-361-3p, hsa-miR-34c-3p, hsa-miR-199a-5p,
hsa-miR-6877-5p, hsa-miR-4726-5p, hsa-miR-4509, hsa-miR-127-5p, hsa-miR-3122, hsa-miR-4766-3p, hsa-miR-5696, hsa-miR-3151-3p, hsa-miR-2115-5p, hsa-miR-3198, hsa-miR-19a-3p, hsa-miR-143-3p, hsa-miR-129-5p, hsa-miR-4305, hsa-miR-1273h-5p, hsa-miR-4694-3p, hsa-miR-3679-5p, hsa-miR-192-5p, hsa-miR-4423-3p, hsa-miR-300, hsa-miR-448, hsa-miR-423-5p, hsa-miR-4452, hsa-miR-4744, hsa-miR-4635,
hsa-miR-5187-5p, hsa-miR-8063, hsa-miR-1245a, hsa-miR-654-3p, hsa-miR-650, hsa-miR-490-5p, hsa-miR-150-3p, hsa-let-7b-3p, hsa-miR-15a-5p, hsa-miR-4436b-3p, hsa-miR-98-5p, hsa-miR-9-5p, hsa-miR-3675-5p, hsa-miR-6809-3p, hsa-miR-4524b-3p, hsa-miR-6787-3p, hsa-miR-4450, hsa-miR-548x-3p, hsa-miR-6746-5p, hsa-miR-211-3p, hsa-miR-6847-5p, hsa-let-7d-5p, hsa-miR-6859-5p, hsa-miR-31-5p, hsa-miR-4695-3p,
hsa-miR-548aq-3p, hsa-miR-2392, hsa-let-7e-5p, hsa-miR-519d-3p, hsa-miR-548ap-3p, hsa-miR-5579-3p, hsa-miR-6805-3p, hsa-miR-369-3p, hsa-miR-5000-3p, hsa-miR-34a-5p, hsa-miR-769-3p, hsa-miR-2909, hsa-miR-362-3p, hsa-miR-222-3p, hsa-miR-6739-5p, hsa-let-7c-5p, hsa-miR-8086, hsa-miR-6879-3p, hsa-miR-26a-1-3p, hsa-miR-186-5p, hsa-miR-6837-3p, hsa-miR-301a-3p, hsa-miR-892a, hsa-miR-518a-3p, hsa-miR-3184-5p,
hsa-miR-29c-3p, hsa-miR-6511a-5p, hsa-miR-1250-3p, hsa-miR-4253, hsa-miR-558, hsa-miR-4534, hsa-miR-4271, hsa-miR-519a-3p, hsa-miR-4533, hsa-miR-24-3p, hsa-miR-6736-3p, hsa-miR-6868-3p, hsa-miR-5691, hsa-miR-6894-3p, hsa-miR-98-3p, hsa-miR-454-3p, hsa-miR-20a-3p, hsa-miR-4279, hsa-miR-8075, hsa-miR-4640-5p, hsa-miR-4770, hsa-miR-1197, hsa-miR-6856-5p, hsa-miR-3153, hsa-miR-1296-5p,
hsa-miR-4435, hsa-miR-3125, hsa-miR-93-5p, hsa-miR-301b-3p, hsa-miR-223-5p, hsa-miR-5093, hsa-miR-5582-3p, hsa-miR-6769a-3p, hsa-miR-3612, hsa-miR-335-3p, hsa-miR-509-3p, hsa-miR-4430, hsa-miR-4436a, hsa-miR-1291, hsa-miR-767-5p, hsa-miR-6780b-5p, hsa-miR-195-5p, hsa-miR-579-3p, hsa-miR-33a-5p, hsa-miR-640, hsa-miR-1909-3p, hsa-miR-144-3p, hsa-miR-4708-5p, hsa-miR-3688-3p, hsa-miR-6734-5p,
hsa-miR-6733-5p, hsa-miR-363-5p, hsa-miR-374b-5p, hsa-miR-105-5p, hsa-miR-450b-5p, hsa-miR-605-5p, hsa-miR-3924, hsa-miR-6514-5p, hsa-miR-578, hsa-miR-6895-5p, hsa-miR-1304-3p, hsa-miR-3689a-3p, hsa-miR-183-5p, hsa-miR-17-5p, hsa-miR-187-5p, hsa-miR-5194, hsa-miR-449a, hsa-miR-6862-5p, hsa-miR-1296-3p, hsa-miR-7152-3p, hsa-miR-132-3p
